Transcription factor: ZNF37A (zinc finger protein 37A)
Species: Homo sapiens
Database: ChEA3 tissue library, hematopoietic
Content: genes co-expressed with the factor in samples of this tissue

Co-expressed genes (300):
FRRS1L, CYP46A1, C4orf36, SPTLC3, RP11-111M22.2, GSDMA, FBXO15, IGHVII-30-43, MIPOL1, SYTL2, ADAMTSL3, ZC3H11D, SPATA6L, MGAT4C, DAPK2, CCDC30, MTRFR, ZNF670-ZNF695, FAM228B, ACOT11, INTU, CCDC90B, KIAA1328, WDPCP, CFAP54,
EFCAB5, SLC35E3, ABCC9, ZBTB8B, TMEM212, RP11-536C10.3, RPAP2, CDKL5, CYP27C1, CFAP69, EMP2, SHISA9, ATP10B, RP11-153I24.5, ZNF519, CECR7, ERBB2, TRAPPC3L, MYLK3, FRK, SCD5, MORC4, PNLIPRP1, CYP3A5, KIR3DX1,
AOPEP, CHST12, SPATA31C1, APLP1, FAM221A, KIF3A, ABCA9, SAG, MPLKIP, CLN5, NEDD4, EFCAB3, OPHN1, ADAMTS4, SLC30A4, TTC7B, TRIM4, WTIP, SLC22A25, ZNF471, HYDIN, SBSPON, FGF13, SEPTIN14, SSTR2,
TEX9, TMEM192, AP3B2, ELOC, MDS2, GREB1, IFT22, FBXO48, TSPAN19, ARHGAP28, RP11-286N22.8, NOPCHAP1, TRMT9B, STOML1, ASTN2, TNFRSF9, CCDC125, GCNT3, ZNF716, RP11-325O24.2, ZFR2, NTRK3, SPACA9, KPNA5, ADGRF1,
KIF6, XRCC2, MYO15A, ADAM32, CIR1P1, PCDHA4, RP11-74M13.4, KCNJ5, ASB3, HSD17B1, GAPDHP72, SRD5A1, ZNF273, EPHX4, SLC16A10, ELAVL2, GPR157, CNGB1, GNRHR2, AP002962.1, ZSWIM1, CFAP221, RHBG, PDP2, SKINT1L,
SULT1B1, MGP, GRIK2, SLC14A2, RP11-41L14.1, OSBPL6, C12orf60, GDF6, NUDT9, PTPRT, TMEM45A, CA5A, RP11-486A14.1, ASPA, COLEC12, ETFBKMT, KCNV1, BICRA, DPPA4, FSIP2, NR1I3, POTEC, KCNE4, KYNU, STMP1,
HYAL4, RIMS2, CCDC122, CSMD1, SOX13, AP4S1, DRC8, C2orf92, ZNF774, SLFN12L, DACT3, KIAA2012, RP5-1012F16.2, CCDC127, KCNH6, AMN1, CTSV, MYORG, ZNF554, C1QTNF6, STPG1, ZNF200, HELB, B3GNT6, CNKSR3,
TMEM106B, GADL1, GRAMD4P3, ZNF383, TSPAN10, ZNF429, RP4-659I19.1, OR10W1, PTPN3, CSRP3, PATE2, GAPDHP66, PDE6A, NWD1, RPS6KA5, PCDHA10, UGT2A3P7, TNFRSF19, SCN3B, ARPIN, NUBPL, PAAF1, DIPK2B, OR8I4P, CCDC144BP,
ZNF480, RP11-304C16.3, FCRL5, SHISAL2A, SHANK1, TLCD2, DNAH7, RP11-588H23.5, PSPN, POTEI, CATIP, RDH16, KLRD1, ZNF382, RPH3A, PLPP2, PDE4C, HTRA4, TSLIG3C, CCDC169, RILPL1, RP11-338O1.3, GET1P1, FOXP1, CYP4F11,
CREG2, ATXN3, EFHC1, PAWR, TRDN, ANKEF1, VGLL3, LINC02898, HAMP, AC062022.1, DENND2A, MRPS5, FBXL18, RAET1E, EFCAB12, SERPINA10, BMPR1A, CSRP2, POU5F1P7, AC110926.4, CYP2B6, CHST6, ARMC9, RP11-333E13.4, IZUMO2,
TBL1XR1, CH17-60O17.11, IGHVII-44-2D, TCTN1, HACE1, SPDYE1, SZT2, TMEM266, COL9A1, SCRG1, ZNF486, RP1L1, NALCN, AC107081.1, ZNF445, RP11-570L14.1, DNAL1, SYT12, CPXM2, TAF1L, NXNL2, ITPRID1, GEMIN6, HSD11B1L, HMGCL,
REXO1L1P, DRAXIN, TRIM73, NPFFR1, SPDYE21, PRELID3BP1, TPTEP1, OLA1P3, ZNF37BP, PPP5D1P, CNTNAP3B, ZNF99, GSTO2, CDH7, ZSCAN23, HCAR1, ITIH5, NAV3, L2HGDH, USHBP1, DOCK8-AS1, SPC25, NDUFS5P2, CATSPERG, KLK8
